# absent palatine bone

Organism: Mus musculus
Source: Mouse Genome Informatics, Mammalian Phenotype annotations of single-gene genotypes

absence of either of two irregularly L-shaped bones located posterior to the maxilla that in part forms the back of the hard palate, part of the nasal cavity and part of the floor of the orbits

Genes whose perturbation gives this phenotype (5):
- Bnc2 (basonuclin zinc finger protein 2): Bnc2<Gt(pU21)18Imeg>/Bnc2<Gt(pU21)18Imeg> PMID:19706529
- Dph1 (diphthamide biosynthesis 1): Dph1<tm2Bhr>/Dph1<tm2Bhr> PMID:24895408
- Foxc2 (forkhead box C2): Foxc2<tm1Blh>/Foxc2<tm1Blh> PMID:9106663
- Ift140 (intraflagellar transport 140): Ift140<cauli>/Ift140<cauli> PMID:24009529
- Mnt (max binding protein): Mnt<tm1.1Awb>/Mnt<tm1.1Awb> PMID:15028671

Identifier: MP:0004476
Parent terms: is a abnormal palatine bone morphology; is a decreased facial bone number
